Gene set: PMC9386181-Table5.XLSX-BFT-Unnamed 1 PITX1
Species: Homo sapiens
Database: Enrichr library Rummagene transcription factors
Study: PMC9386181
Set type: gene sets mined from supplementary tables of open-access papers
Resource: https://rummagene.com/

Genes (68):
- ITPA (inosine triphosphatase)
- MAML3 (mastermind like transcriptional coactivator 3)
- CILP2 (cartilage intermediate layer protein 2)
- TSSK6 (testis specific serine kinase 6)
- AVP (arginine vasopressin)
- HOMER2 (homer scaffold protein 2)
- CPXM1 (carboxypeptidase X, M14 family member 1)
- ARF1 (ARF GTPase 1)
- TMEM239 (transmembrane protein 239)
- LIX1 (limb and CNS expressed 1)
- NOP56 (NOP56 ribonucleoprotein)
- JMJD4 (jumonji domain containing 4)
- PLEKHG6 (pleckstrin homology and RhoGEF domain containing G6)
- UBOX5 (U-box domain containing 5)
- PTPRA (protein tyrosine phosphatase receptor type A)
- WNT9A (Wnt family member 9A)
- SUGP1 (SURP and G-patch domain containing 1)
- TGM6 (transglutaminase 6)
- VWF (von Willebrand factor)
- ATP13A1 (ATPase 13A1)
- ELF2 (E74 like ETS transcription factor 2)
- RAB33B (RAB33B, member RAS oncogene family)
- NTF3 (neurotrophin 3)
- RAMACL (RNA guanine-7 methyltransferase activating subunit like)
- VPS16 (VPS16 core subunit of CORVET and HOPS complexes)
- NDUFA13 (NADH:ubiquinone oxidoreductase subunit A13)
- MAU2 (MAU2 sister chromatid cohesion factor)
- MGARP (mitochondria localized glutamic acid rich protein)
- LZTS3 (leucine zipper tumor suppressor family member 3)
- RAMAC (RNA guanine-7 methyltransferase activating subunit)
- ERAP1 (endoplasmic reticulum aminopeptidase 1)
- STK35 (serine/threonine kinase 35)
- CAST (calpastatin)
- GMIP (GEM interacting protein)
- EBF4 (EBF transcription factor 4)
- FSD2 (fibronectin type III and SPRY domain containing 2)
- OXT (oxytocin/neurophysin I prepropeptide)
- TGM3 (transglutaminase 3)
- MRPS26 (mitochondrial ribosomal protein S26)
- DDRGK1 (DDRGK domain containing 1)
- EFL1 (elongation factor like GTPase 1)
- WNT3A (Wnt family member 3A)
- NOCT (nocturnin)
- CD9 (CD9 molecule)
- FASTKD5 (FASTK mitochondrial RNA regulator 5)
- GATAD2A (GATA zinc finger domain containing 2A)
- SETD7 (SET domain containing 7, histone lysine methyltransferase)
- NAA15 (N-alpha-acetyltransferase 15, NatA auxiliary subunit)
- PRSS38 (serine protease 38)
- SNRPB (small nuclear ribonucleoprotein polypeptides B and B1)
- RIOK2 (RIO kinase 2)
- NDUFC1 (NADH:ubiquinone oxidoreductase subunit C1)
- UPK1B (uroplakin 1B)
- SNAP47 (synaptosome associated protein 47)
- TNFRSF1A (TNF receptor superfamily member 1A)
- ANO2 (anoctamin 2)
- IDH3B (isocitrate dehydrogenase (NAD(+)) 3 non-catalytic subunit beta)
- ZNF354B (zinc finger protein 354B)
- LNPEP (leucyl and cystinyl aminopeptidase)
- PBX4 (PBX homeobox 4)
- WHAMM (WASP homolog associated with actin, golgi membranes and microtubules)
- PCED1A (PC-esterase domain containing 1A)
- IGSF11 (immunoglobulin superfamily member 11)
- MGST2 (microsomal glutathione S-transferase 2)
- LPAR2 (lysophosphatidic acid receptor 2)
- TMC2 (transmembrane channel like 2)
- SCNN1A (sodium channel epithelial 1 subunit alpha)
- MEX3B (mex-3 RNA binding family member B)
